# cellular response to hypoxia

Organism: Candida parapsilosis CDC317
Source: Gene Ontology annotations
Aspect: biological process
Evidence codes: IMP mutant phenotype

Any process that results in a change in state or activity of a cell (in terms of movement, secretion, enzyme production, gene expression, etc.) as a result of a stimulus indicating lowered oxygen tension. Hypoxia, defined as a decline in O2 levels below normoxic levels of 20.8 - 20.95%, results in metabolic adaptation at both the cellular and organismal level.

Genes annotated directly (1):
- UPC2 (Upc2p): acts upstream of or within, IMP PMID:22192698

Identifier: GO:0071456
Synonyms: cellular response to hypoxic stress; cellular response to lowered oxygen tension
Parent terms: is a response to hypoxia; is a cellular response to stress; is a cellular response to decreased oxygen levels
